# Lysine degradation

Organism: Mus musculus
Source: miEAA, KEGG mature

microRNAs (121):
- mmu-miR-105
- mmu-miR-10a-5p
- mmu-miR-10b-5p
- mmu-miR-1187
- mmu-miR-1192
- mmu-miR-1195
- mmu-miR-1198-5p
- mmu-miR-124-3p
- mmu-miR-125b-5p
- mmu-miR-127-3p
- mmu-miR-129-5p
- mmu-miR-133a-3p
- mmu-miR-136-5p
- mmu-miR-137-3p
- mmu-miR-140-5p
- mmu-miR-149-5p
- mmu-miR-150-5p
- mmu-miR-15a-5p
- mmu-miR-17-5p
- mmu-miR-181a-5p
- mmu-miR-183-5p
- mmu-miR-1843a-3p
- mmu-miR-1843a-5p
- mmu-miR-185-5p
- mmu-miR-188-5p
- mmu-miR-1896
- mmu-miR-1953
- mmu-miR-1971
- mmu-miR-1981-5p
- mmu-miR-19b-3p
- mmu-miR-201-5p
- mmu-miR-204-5p
- mmu-miR-211-5p
- mmu-miR-214-3p
- mmu-miR-22-3p
- mmu-miR-223-3p
- mmu-miR-24-3p
- mmu-miR-26a-5p
- mmu-miR-27a-5p
- mmu-miR-291a-3p
- mmu-miR-294-3p
- mmu-miR-295-3p
- mmu-miR-297a-5p
- mmu-miR-297b-5p
- mmu-miR-297c-5p
- mmu-miR-298-5p
- mmu-miR-301b-3p
- mmu-miR-302a-3p
- mmu-miR-302b-3p
- mmu-miR-302d-3p
- mmu-miR-3065-5p
- mmu-miR-3081-3p
- mmu-miR-3087-3p
- mmu-miR-3098-5p
- mmu-miR-30e-5p
- mmu-miR-3110-5p
- mmu-miR-324-3p
- mmu-miR-329-3p
- mmu-miR-340-5p
- mmu-miR-342-3p
- mmu-miR-344d-3p
- mmu-miR-344e-3p
- mmu-miR-3470b
- mmu-miR-3471
- mmu-miR-3473a
- mmu-miR-34b-5p
- mmu-miR-362-3p
- mmu-miR-362-5p
- mmu-miR-376c-3p
- mmu-miR-377-3p
- mmu-miR-380-3p
- mmu-miR-382-5p
- mmu-miR-3968
- mmu-miR-410-3p
- mmu-miR-465a-5p
- mmu-miR-465b-5p
- mmu-miR-465c-5p
- mmu-miR-466a-5p
- mmu-miR-466d-5p
- mmu-miR-466e-5p
- mmu-miR-466f-3p
- mmu-miR-466i-3p
- mmu-miR-466i-5p
- mmu-miR-466k
- mmu-miR-466l-3p
- mmu-miR-466l-5p
- mmu-miR-466n-5p
- mmu-miR-466p-5p
- mmu-miR-467f
- mmu-miR-495-3p
- mmu-miR-5099
- mmu-miR-5101
- mmu-miR-511-3p
- mmu-miR-5116
- mmu-miR-5125
- mmu-miR-5127
- mmu-miR-5135
- mmu-miR-541-5p
- mmu-miR-582-5p
- mmu-miR-590-3p
- mmu-miR-669a-5p
- mmu-miR-669f-3p
- mmu-miR-669f-5p
- mmu-miR-669l-5p
- mmu-miR-669m-3p
- mmu-miR-669p-5p
- mmu-miR-675-3p
- mmu-miR-692
- mmu-miR-706
- mmu-miR-709
- mmu-miR-743a-3p
- mmu-miR-743b-3p
- mmu-miR-758-3p
- mmu-miR-759
- mmu-miR-767
- mmu-miR-770-5p
- mmu-miR-7b-5p
- mmu-miR-882
- mmu-miR-9-5p
- mmu-miR-92a-3p
- mmu-miR-96-5p
